Organism: Rattus norvegicus
Source: miEAA, GO Annotations indirect mature

microRNAs (2):
rno-miR-145-5p, rno-miR-34a-5p

microRNA set: positive regulation of programmed cell death (GO:0043068)
